Tcf7l2 (transcription factor 7 like 2, T cell specific, HMG box)
Mus musculus, DoRothEA

Confidence scale: A (highest, curated) to E (lowest, predicted from motifs or co-expression)

Confidence A, negative mode of regulation (1):
- Vim (vimentin)

Confidence A, positive mode of regulation (19):
- Abcb1a (ATP-binding cassette, sub-family B member 1A)
- Abcb1b (ATP-binding cassette, sub-family B member 1B)
- Axin2 (axin 2)
- Birc5 (baculoviral IAP repeat-containing 5)
- Ccnd1 (cyclin D1)
- Cd44 (CD44 antigen)
- Ctnnb1 (catenin beta 1)
- Dkk1 (dickkopf WNT signaling pathway inhibitor 1)
- Fgf18 (fibroblast growth factor 18)
- Glce (glucuronyl C5-epimerase)
- Gli2 (GLI-Kruppel family member GLI2)
- Lef1 (lymphoid enhancer binding factor 1)
- Mmp7 (matrix metallopeptidase 7)
- Myc (Myc proto-oncogene, bHLH transcription factor)
- Snai2 (snail family zinc finger 2)
- Sp5 (trans-acting transcription factor 5)
- Stat3 (signal transducer and activator of transcription 3)
- Tcf7 (transcription factor 7, T cell specific)
- Tnfrsf11b (tumor necrosis factor receptor superfamily, member 11b (osteoprotegerin))
